Gene list: Muckle-Wells Syndrome
Species: Homo sapiens
Database: Enrichr library DisGeNET
Set type: genes associated with a disease
Resource: https://www.disgenet.org

Genes (28):
AHSA1 AIMP2 ATN1 CASP1 CRK CRP EBI3 GRAP2 HSPB3 IL18 IL18R1 IL1A IL1B IL1RN MAPK1 MAPK14 MEFV MME NLRC4 NLRP3 NOD2 PLCG2 POLDIP2 RET RNF19A
TNF TNFRSF1A ZEB2
